# poor metabolism of thiopurines 2

Organism: Homo sapiens
Source: Rat Genome Database disease ontology annotations
Evidence codes: IAGP association of genotype and phenotype

A poor metabolism of thiopurines that has material basis in variation in the NUDT15 gene on chromosome 13q14.

Genes annotated directly (1):
- NUDT15 (nudix hydrolase 15): IAGP from ClinVar; IAGP from OMIM; IAGP from ClinVar PMID:22992668

Identifier: DOID:0060996
Synonyms: NUDT15-RELATED CONDITION; THPM2
Parent terms: is a autosomal dominant disease; is a poor metabolism of thiopurines
